developmental dysplasia of the hip
Caenorhabditis elegans, Alliance of Genome Resources disease annotations

A bone development disease characterized by abnormality of the seating of the femoral head in the acetabulum.

Identifier: DOID:0060930
Synonyms: acetabular dysplasia; DDH; developmental hip dysplasia
Parent terms: is a bone development disease; is a Congenital Hip Dislocation
Evidence codes: IEA electronic annotation

Associated genes (1):
- lrp-2 (EGF-like domain-containing protein): implicated via orthology, IEA based on LRP1 (Hsa)
